# cellular response to arsenic-containing substance

Organism: Gallus gallus
Source: Gene Ontology annotations
Aspect: biological process
Evidence codes: IEA electronic annotation

Any process that results in a change in state or activity of a cell (in terms of movement, secretion, enzyme production, gene expression, etc.) as a result of an arsenic stimulus from compounds containing arsenic, including arsenates, arsenites, and arsenides.

Genes annotated directly (3):
- MKNK2 (MAPK interacting serine/threonine kinase 2): involved in, IEA
- GSTO2 (glutathione S-transferase omega 2): involved in, IEA
- PPIF (peptidylprolyl isomerase F): involved in, IEA

Further genes annotated to more specific terms (6):
- DHX36 (DEAH-box helicase 36)
- ZFAND1 (zinc finger AN1-type containing 1)
- ZC3H12A (zinc finger CCCH-type containing 12A)
- A0A8V0XAB0
- HSF1 (heat shock transcription factor 1)
- MAPK13 (mitogen-activated protein kinase 13)

Identifier: GO:0071243
Synonyms: cellular response to arsenic
Parent terms: is a response to arsenic-containing substance; is a cellular response to chemical stimulus
Child terms with annotated genes: cellular response to arsenite ion (2); cellular response to sodium arsenite (4)
